Organism: Homo sapiens
Source: Harmonizome dataset HuGE Navigator Gene-Phenotype Associations
Set type: phenotype
Association: gene-phenotype associations by automated GWAS curation
Measurement: genetic association by text-mining

Genes (117):
- RGS4 (regulator of G protein signaling 4)
- HTT (huntingtin)
- UGT2B15 (UDP glucuronosyltransferase family 2 member B15)
- MDK (midkine)
- DRD3 (dopamine receptor D3)
- UGT2B7 (UDP glucuronosyltransferase family 2 member B7)
- GABRA2 (gamma-aminobutyric acid type A receptor subunit alpha2)
- HLA-DRB1 (major histocompatibility complex, class II, DR beta 1)
- FTO (FTO alpha-ketoglutarate dependent dioxygenase)
- ARSG (arylsulfatase G)
- KDR (kinase insert domain receptor)
- DDC (dopa decarboxylase)
- DGKZ (diacylglycerol kinase zeta)
- UGT8 (UDP glycosyltransferase 8)
- SLC6A3 (solute carrier family 6 member 3)
- HTR3A (5-hydroxytryptamine receptor 3A)
- MECP2 (methyl-CpG binding protein 2)
- CHRM4 (cholinergic receptor muscarinic 4)
- TPH2 (tryptophan hydroxylase 2)
- GRM7 (glutamate metabotropic receptor 7)
- CNR1 (cannabinoid receptor 1)
- COMT (catechol-O-methyltransferase)
- AMBRA1 (autophagy and beclin 1 regulator 1)
- ADRA2C (adrenoceptor alpha 2C)
- ADRA1D (adrenoceptor alpha 1D)
- MAPT (microtubule associated protein tau)
- CDH13 (cadherin 13)
- ZNF804A (zinc finger protein 804A)
- HTR2A (5-hydroxytryptamine receptor 2A)
- FADS2 (fatty acid desaturase 2)
- CHRNA4 (cholinergic receptor nicotinic alpha 4 subunit)
- CHRM2 (cholinergic receptor muscarinic 2)
- APOC1 (apolipoprotein C1)
- CYP2C19 (cytochrome P450 family 2 subfamily C member 19)
- GRIN2A (glutamate ionotropic receptor NMDA type subunit 2A)
- ADRB3 (adrenoceptor beta 3)
- AKT1 (AKT serine/threonine kinase 1)
- ADRA2A (adrenoceptor alpha 2A)
- PER3 (period circadian regulator 3)
- CHRNA10 (cholinergic receptor nicotinic alpha 10 subunit)
- DRD4 (dopamine receptor D4)
- PPARG (peroxisome proliferator activated receptor gamma)
- ADRA2B (adrenoceptor alpha 2B)
- OPRM1 (opioid receptor mu 1)
- CACNA1C (calcium voltage-gated channel subunit alpha1 C)
- WWC1 (WW and C2 domain containing 1)
- HTR3B (5-hydroxytryptamine receptor 3B)
- TCF7L2 (transcription factor 7 like 2)
- ADRB2 (adrenoceptor beta 2)
- ADRA1A (adrenoceptor alpha 1A)
- CPOX (coproporphyrinogen oxidase)
- NRG3 (neuregulin 3)
- PON1 (paraoxonase 1)
- DTNBP1 (dystrobrevin binding protein 1)
- HTR3E (5-hydroxytryptamine receptor 3E)
- IL1B (interleukin 1 beta)
- CHRNA7 (cholinergic receptor nicotinic alpha 7 subunit)
- TNF (tumor necrosis factor)
- ABCB1 (ATP binding cassette subfamily B member 1)
- DBH (dopamine beta-hydroxylase)
- PPARD (peroxisome proliferator activated receptor delta)
- CPM (carboxypeptidase M)
- PINK1 (PTEN induced kinase 1)
- HTR3C (5-hydroxytryptamine receptor 3C)
- SLC6A4 (solute carrier family 6 member 4)
- BICC1 (BicC family RNA binding protein 1)
- GRIN2B (glutamate ionotropic receptor NMDA type subunit 2B)
- CYP3A5 (cytochrome P450 family 3 subfamily A member 5)
- ADRA1B (adrenoceptor alpha 1B)
- DRD5 (dopamine receptor D5)
- CHRNA2 (cholinergic receptor nicotinic alpha 2 subunit)
- PPARA (peroxisome proliferator activated receptor alpha)
- HTR1A (5-hydroxytryptamine receptor 1A)
- DRD2 (dopamine receptor D2)
- DNAAF4 (dynein axonemal assembly factor 4)
- HLA-DQB1 (major histocompatibility complex, class II, DQ beta 1)
- ALAD (aminolevulinate dehydratase)
- TH (tyrosine hydroxylase)
- ALDH2 (aldehyde dehydrogenase 2 family member)
- TOR1A (torsin family 1 member A)
- ACE (angiotensin I converting enzyme)
- HOMER1 (homer scaffold protein 1)
- IL6 (interleukin 6)
- PRKAG2 (protein kinase AMP-activated non-catalytic subunit gamma 2)
- HTR3D (5-hydroxytryptamine receptor 3D)
- PPP1R1B (protein phosphatase 1 regulatory inhibitor subunit 1B)
- ADRB1 (adrenoceptor beta 1)
- PRNP (prion protein (Kanno blood group))
- CRHR1 (corticotropin releasing hormone receptor 1)
- ADA (adenosine deaminase)
- CYP2D6 (cytochrome P450 family 2 subfamily D member 6 (gene/pseudogene))
- DRD1 (dopamine receptor D1)
- UBE3A (ubiquitin protein ligase E3A)
- BDNF (brain derived neurotrophic factor)
- CHMP2B (charged multivesicular body protein 2B)
- AGT (angiotensinogen)
- ADORA2A (adenosine A2a receptor)
- ATP10A (ATPase phospholipid transporting 10A (putative))
- SNCA (synuclein alpha)
- MTHFR (methylenetetrahydrofolate reductase)
- CHRNB2 (cholinergic receptor nicotinic beta 2 subunit)
- LMX1A (LIM homeobox transcription factor 1 alpha)
- TACR1 (tachykinin receptor 1)
- MAOA (monoamine oxidase A)
- NRG1 (neuregulin 1)
- SNAP25 (synaptosome associated protein 25)
- APOE (apolipoprotein E)
- PER2 (period circadian regulator 2)
- TCF4 (transcription factor 4)
- NOS1 (nitric oxide synthase 1)
- SLC6A2 (solute carrier family 6 member 2)
- CHRNB3 (cholinergic receptor nicotinic beta 3 subunit)
- CHRNA6 (cholinergic receptor nicotinic alpha 6 subunit)
- CREB1 (cAMP responsive element binding protein 1)
- ANKK1 (ankyrin repeat and kinase domain containing 1)
- EGR3 (early growth response 3)
- BAIAP3 (BAI1 associated protein 3)

Gene list: Psychomotor Performance
The coordination of a sensory or ideational (cognitive) process and a motor activity. (Experimental Factor Ontology, EFO_0004362)
